GPRIN3
Homo sapiens, miEAA, miRTarBase mature

microRNAs (79):
hsa-miR-20a-5p hsa-miR-657 hsa-miR-150-5p hsa-miR-3135b hsa-miR-6828-3p hsa-miR-302a-3p hsa-miR-6811-5p hsa-miR-212-5p hsa-miR-8485 hsa-miR-4789-5p hsa-miR-6506-5p hsa-miR-526b-3p hsa-miR-181a-5p hsa-miR-411-5p hsa-miR-519d-3p hsa-miR-6872-3p hsa-miR-6797-5p hsa-miR-603 hsa-miR-3941 hsa-miR-4763-5p hsa-miR-6728-3p hsa-miR-302e hsa-miR-1185-2-3p hsa-miR-3665 hsa-miR-6778-3p
hsa-miR-1249-5p hsa-miR-302d-3p hsa-miR-619-5p hsa-miR-6515-5p hsa-miR-3654 hsa-miR-1185-1-3p hsa-miR-1207-3p hsa-miR-4757-5p hsa-miR-6878-3p hsa-miR-646 hsa-miR-1301-5p hsa-miR-6832-5p hsa-let-7f-1-3p hsa-miR-4670-3p hsa-let-7f-2-3p hsa-miR-520b-3p hsa-let-7a-3p hsa-miR-372-3p hsa-miR-4724-5p hsa-miR-106a-5p hsa-miR-5089-5p hsa-let-7b-3p hsa-miR-1243 hsa-miR-302b-3p hsa-miR-329-3p
hsa-miR-106b-5p hsa-miR-5001-3p hsa-miR-520a-3p hsa-miR-373-3p hsa-miR-520d-3p hsa-miR-93-5p hsa-miR-5589-5p hsa-miR-520e-3p hsa-miR-17-5p hsa-miR-6744-3p hsa-miR-512-3p hsa-miR-3149 hsa-miR-520c-3p hsa-miR-4312 hsa-miR-520g-3p hsa-miR-362-3p hsa-miR-520h hsa-miR-302c-3p hsa-miR-98-3p hsa-miR-6511b-5p hsa-miR-186-3p hsa-miR-6894-3p hsa-miR-4729 hsa-miR-6502-5p hsa-miR-6747-3p
hsa-miR-4731-5p hsa-miR-20b-5p hsa-miR-767-3p hsa-miR-3934-5p
